Gene list: Aging
Species: Homo sapiens
Database: Enrichr library PhenGenI Association 2021
Set type: genes mapped to variants associated with a trait
Resource: https://www.ncbi.nlm.nih.gov/gap/phegeni

Genes (39):
GRIA1, AK3P6, SH3BGRL2, BET1, MAT2B, TOMM22P6, RPL21P99, RPL21P43, NLRP9P1, PRKN, NAP1L1P3, TRC-ACA1-1, RNA5SP356, PLG, FOXQ1, LRP1B, RPS15P6, VWA5A, HUS1B, BIN2, KCNAB1, SUCLA2, COL1A2, ATCAY, LINC01621,
HMGB1P18, STXBP5L, MIR548AP, RPL27AP8, GRIN2B, ISCA1P2, RPS6P4, FBXO40, MECOM, MAP3K4, FTH1P2, ADH5P2, COL6A3, ST3GAL3
